Organism: Caenorhabditis elegans
Source: WormBase phenotype annotations

Genes whose perturbation gives this phenotype (5):
- exp-2 (BTB domain-containing protein): (allele) WB:WBVar00242463
- mau-5: (allele) WB:WBVar00241232
- slo-1 (BK channel;Calcium-activated potassium channel slo-1): (allele) WBPaper00006275; (allele) WB:WBVar00088126
- snb-1 (Synaptobrevin-1): (allele) WB:WBVar00088815
- unc-26 (Synaptojanin): (allele) WBPaper00004275

Phenotype: jerky movement
Animals exhibit abrupt transitions while traveling from one location to another.
Identifier: WBPhenotype:0000455
Parent terms: is a spastic locomotion
